# dol-P-Man:Man(1)GlcN-acyl-PI alpha-1,6-mannosyltransferase activity

Organism: Gallus gallus
Source: Gene Ontology annotations
Aspect: molecular function
Evidence codes: IBA biological aspect of ancestor; IEA electronic annotation

Catalysis of the transfer of an alpha-D-mannosyl residue from dolichol-P-mannose to Man(1)-GlcN-acyl-PI, forming an alpha-(1->6)-D-mannosyl-D-mannose linkage. This transfers the second mannose to the GPI precursor.

Genes annotated directly (1):
- PIGV (phosphatidylinositol glycan anchor biosynthesis class V): enables, IBA; IEA

Identifier: GO:0120563
Synonyms: glycosylphosphatidylinositol-mannosyltransferase II activity; GPI-MT-II activity
Parent terms: is a alpha-1,6-mannosyltransferase activity; is a GPI mannosyltransferase activity
